# Gcm1 (glial cells missing homolog 1)

Organism: Mus musculus
Source: ChIP-Atlas target genes
Method: ChIP-seq peaks within 1 kb of the transcription start site, averaged over public experiments; at most 1,000 genes are listed

Genes ranked by mean peak score (1):
Sspn
